Organism: Homo sapiens
Source: miEAA, NPInter mature

microRNAs (15):
- hsa-miR-2054
- hsa-miR-214-3p
- hsa-miR-30a-3p
- hsa-miR-30d-3p
- hsa-miR-30e-3p
- hsa-miR-3140-3p
- hsa-miR-3145-3p
- hsa-miR-374a-3p
- hsa-miR-374b-3p
- hsa-miR-493-3p
- hsa-miR-503-3p
- hsa-miR-550a-5p
- hsa-miR-656-3p
- hsa-miR-657
- hsa-miR-6884-5p

microRNA set: L1CAM
